TRPM6 (transient receptor potential cation channel subfamily M member 6)
Homo sapiens, KEA3, STRING.bind library

Content: physical partners from STRING

Interacting proteins (7):
- TRPM7 (transient receptor potential cation channel subfamily M member 7)
- A1BG-AS1 (A1BG antisense RNA 1)
- TRPV6 (transient receptor potential cation channel subfamily V member 6)
- TRPV5 (transient receptor potential cation channel subfamily V member 5)
- TRPV1 (transient receptor potential cation channel subfamily V member 1)
- TRPV2 (transient receptor potential cation channel subfamily V member 2)
- PHB2 (prohibitin 2)
